muscle cell of mesothoracic dorsal oblique muscle 1
Drosophila melanogaster, FlyBase phenotype annotations (phenotypic class, or the anatomical structure affected)

Any muscle cell (FBbt:00005074) that is part of some mesothoracic dorsal oblique muscle 1 (FBbt:00058360).

Identifier: FBbt:00000529
Synonyms: muscle cell of mesothoracic dorsal external oblique muscle 4; T2 deo4 cell; T2 DO1 cell
Parent terms: is a mesothoracic dorsal oblique muscle cell; is a muscle cell of dorsal oblique muscle 1; part of mesothoracic dorsal oblique muscle 1

Genes whose perturbation gives this phenotype (3):
- Dr (Drop): Dr<Δ68> PMID:9486795
- insc (inscuteable): insc<P49> PMID:9450926
- numb (numb): numb<3> PMID:9450926; numb<1> PMID:9450926
